Organism: Homo sapiens
Source: CellMarker 2.0
Tissue: Kidney
Condition: normal

Marker genes (10):
- NAAA (N-acylethanolamine acid amidase): review (PMID 34843404)
- CBFA2T3 (CBFA2/RUNX1 partner transcriptional co-repressor 3): review (PMID 34843404)
- RAB7B (RAB7B, member RAS oncogene family): review (PMID 34843404)
- RNASE6 (ribonuclease A family member 6): review (PMID 34843404)
- WDFY3 (WD repeat and FYVE domain containing 3): review (PMID 34843404)
- IRF8 (interferon regulatory factor 8): review (PMID 34843404)
- BASP1 (brain abundant membrane attached signal protein 1): review (PMID 34843404)
- PPM1M (protein phosphatase, Mg2+/Mn2+ dependent 1M): review (PMID 34843404)
- SEPTIN3 (septin 3): review (PMID 34843404)
- PLBD1 (phospholipase B domain containing 1): review (PMID 34843404)

Cell type: 11b- dendritic cell, Kidney
Papers: How Many Cell Types Are in the Kidney and What Do They Do. Annual review of physiology 2021 (PMID 34843404)
